Top 500 down genes for SARS-CoV-2 infection in Rhesus macaques at Group 1 dose in Bronchoalveolar Lavage at 4 DPI from GSE156701
Homo sapiens, Enrichr library COVID-19 Related Gene Sets 2021

Study: GSE156701
Set type: gene sets from coronavirus studies: infection signatures, host interactors and screen hits
Resource: https://maayanlab.cloud/covid19/

Genes (418):
ABCA5, ABCB11, ACADL, ACE2, ACOT13, ACSF2, ACYP1, AGR3, AIG1, AK7, AK9, AKAP9, ALDH2, ALDH3B2, ALMS1, ALOX12B, AMIGO2, AMOTL1, AMY2B, ANK3, ANKRD18A, ANKRD26, ANKRD37, ANP32A, APOC2,
APOD, AR, ARHGEF38, ARL13B, ARL3, ATP1B1, AVP, AWAT2, BAD, BAMBI, BCAS1, BEX1, BEX2, BFSP1, BIRC7, BMX, BTNL9, CA10, CA11, CABLES1, CALML4, CAPN9, CAPS2, CBLN4, CBR3,
CBY3, CC2D2A, CCBE1, CCDC122, CCDC146, CCDC148, CCDC149, CCDC154, CCDC160, CCDC170, CCDC181, CCDC30, CCDC33, CCDC34, CCDC39, CCDC68, CCL15, CCNI, CD164L2, CD1E, CDCA7L, CDK3, CDR1, CENPM, CEP290,
CES1, CETN2, CETN3, CFAP144, CFAP184, CFAP210, CFAP263, CHCHD1, CHCHD5, CHD4, CIB1, CIB3, CLDN3, CLEC4E, CLGN, CLHC1, CLIC6, CLIP4, CMBL, CMC1, CMTM8, CNFN, COA5, CORO2B, COX19,
COXFA4, CPA3, CPT1B, CRCT1, CRIP1, CRYBG3, CSPP1, CSRP2, CST6, CTNNAL1, CXXC4, CYP2A13, DLG2, DNAAF19, DNAH11, DNAH12, DNAH5, DNAH9, DNAJB13, DNASE1L3, DNLZ, DPRX, DRC11, DRC12, DRC8,
DRC9, DSTN, DYDC1, DYDC2, DYNC2H1, DYNLRB1, DYNLRB2, DZANK1, ECI2, EDNRA, EFCAB11, EFHB, EID1, ENKUR, ENPP1, ENTREP1, FABP4, FAM161A, FAM161B, FAM177A1, FAM184A, FAM204A, FAM228B, FAM229B, FAM47E,
FAM81B, FAM9C, FANK1, FBP2, FBXO15, FBXO16, FCAMR, FCN3, FFAR4, FILIP1, FIS1, FMO2, FXYD3, FZD7, GAS2L2, GCA, GCC2, GCHFR, GCSAML, GDPD3, GJB7, GOLGB1, GPD1, GPR82, GRAMD1C,
GRK5, GSTA3, GSTK1, GTF2H5, HAGHL, HEG1, HIGD2A, HINT2, HMGB1, HMGB2, HMGN3, HOXB6, HPD, HPGDS, HSBP1L1, HSD11B1L, HSPE1, HTR4, HYPK, IFI27L2, IFT25, IFT27, IFT54, IFT74, IGF1,
IGF2BP2, IL13RA2, IL17D, INHBA, IRX3, ITM2A, KCTD15, KIF21A, KLF12, KTN1, LARP7, LBH, LCA5, LCA5L, LIMA1, LIMCH1, LRRC36, LRRC43, LRRIQ1, LTA4H, LTBP1, LUC7L, MACROD1, MAGIX, MAK,
MAOB, MAP3K19, MAP9, MAPK10, MAPK8IP2, MB, MBLAC1, MC3R, MEIG1, METRN, MICAL3, MMP12, MNS1, MOK, MORN1, MORN2, MORN3, MORN5, MRPL1, MRPL33, MRPL47, MRPS21, MRPS33, MRPS6, MT1F,
MT1H, MUC15, MYH14, MYL11, MYLK, NBEA, NCALD, NDP, NDUFB1, NDUFC2, NFIB, NFIX, NINL, NKAP, NME3, NME9, NOL7, NOXO1, NPFF, NPHP1, NR2F2, NUDC, ODF2L, OR6V1, OXT,
PABPC4, PACRG, PACSIN3, PBX1, PDGFA, PDLIM1, PFAS, PFDN5, PFN4, PGM5, PIH1D2, PIM2, PIWIL2, PKIG, PLEKHG4B, PNLDC1, POLR2I, PON1, PPP1R13B, PRDX6, PROC, PRSS12, PSIP1, PTGDS, PTGS1,
PTMA, PTPRT, PWWP2B, QPRT, RAB13, RAB17, RAMP1, RASL11A, RETN, RGS13, RGS16, RHBDL2, RIBC2, RIIAD1, RNF183, RPA3, RPL22, RPL22L1, RPL6, RPL7A, RPLP1, RPS23, RPS27A, RPS3A, RPS6,
RPS7, RSPH1, RSPH10B, RSPH4A, RSPH9, S100A13, S100A7A, SAMD15, SAPCD1, SAT2, SCAND1, SCG3, SCG5, SCGB1D4, SCGB2A1, SCGB3A1, SEC14L3, SEC62, SEMA3D, SERF2, SERPINI2, SLC51A, SLC6A16, SLFN11, SMIM10,
SMKR1, SOD1, SORCS1, SPA17, SPAG16, SPAG17, SPATS1, SPDYC, SPEF2, SPINK2, SPINK7, SPINK8, SPNS3, SPRR1A, STMND1, SULT1B1, SVIL, TBCA, TCEAL2, TECR, TEX14, TEX9, TFF3, TLL2, TMC1,
TMC5, TMEM107, TMEM121, TMEM255B, TMEM256, TMEM91, TMEM95, TNN, TNR, TNXB, TOMM7, TOX3, TPGS1, TPPP3, TPRN, TPT1, TRHDE, TSHZ2, TSPAN1, TST, TTC16, TTC36, TXLNB, UACA, UBL5,
UFC1, UPF3A, UPF3B, USHBP1, USP51, USP7, VAMP8, VMO1, VNN1, VWA5B2, WFDC3, WFIKKN1, ZBBX, ZBTB4, ZBTB7C, ZC3H13, ZMAT1, ZNF683
